Organism: Homo sapiens
Source: Human Protein Atlas

Genes (14):
- TBK1 (TANK binding kinase 1)
- LTBP2 (latent transforming growth factor beta binding protein 2)
- OPTN (optineurin)
- LOXL1 (lysyl oxidase like 1)
- MYOC (myocilin)
- CYP1B1 (cytochrome P450 family 1 subfamily B member 1)
- NTF4 (neurotrophin 4)
- GPATCH3 (G-patch domain containing 3)
- TMCO1 (transmembrane and coiled-coil domains 1)
- COL18A1 (collagen type XVIII alpha 1 chain)
- EFEMP1 (EGF-like fibulin extracellular matrix protein 1)
- TEK (TEK receptor tyrosine kinase)
- ASB10 (ankyrin repeat and SOCS box containing 10)
- RPGRIP1 (RPGR interacting protein 1)

Gene class: Glaucoma
